# circFARSA

Organism: Homo sapiens
Source: miEAA, NPInter mature

microRNAs (2):
- hsa-miR-330-3p
- hsa-miR-326
